Proteolysis general: cysteine: calpain
Caenorhabditis elegans, WormCat

Genes (12):
clp-9 clp-2 clpr-3 clp-1 clpr-1 clp-4 clp-6 clp-10 tra-3 clp-8 clp-7 clp-3
